embryonic viscerocranium morphogenesis (GO:0048703)
Danio rerio, FishEnrichr library GO Biological Process 2018

Set type: genes annotated to a Gene Ontology biological process

Genes (51):
aldh1l1, bmp2b, caspa, cnbpa, dcaf7, dlx3b, dlx4b, dlx5a, ednrab, egr1, fn1a, foxe1, fsta, furina, gfpt1, hand2, hmgcrb, hmgcs1, htt, itga5, itga8, kdm6a, loxl3b, mecom, med12,
med14, meis2a, mkxa, nkx2, nkx3, nr3c1, plcb3, ponzr1, prdm16, prdm1a, ptpn11a, ptpn11b, rtn4b, sec24d, shha, shhb, smarca4a, smc1al, spns2, tmem165, vgll2a, wdr43, wls, wnt3a, zic2a,
zic2b
